# GO0030195 negative regulation of blood coagulation

Organism: Mus musculus
Source: miEAA, miRWalk GO mature

microRNAs (2):
mmu-miR-340-5p, mmu-miR-362-5p
